Organism: Homo sapiens
Source: Harmonizome dataset GeneRIF Biological Term Annotations
Set type: biological term
Association: gene-biological term associations from literature-supported statements describing functions of genes
Measurement: association by literature curation

Genes (135):
ACACA, ACE, ACLY, ADAM17, ADAMTSL3, AGER, AICDA, ALK, ANKH, APP, AR, ARFGAP1, ARID3B, ASIC2, BRAF, BSG, CALM1, CAMP, CASP3, CASP8, CBX8, CD209, CD22, CD34, CD81,
CDKN1A, CDKN2A, CIB1, CNR1, COL4A1, COL4A2, COMT, CSTB, CYP2B6, CYP3A4, DEK, DISC1, DROSHA, EDNRA, EDNRB, EGFR, ENG, F10, F12, F2, FASN, FGFR3, FKRP, FXN, GABRA1,
GDF11, GH2, GJD2, GNRH1, GRIPAP1, HBB, HLA-G, HNRNPD, HRAS, HTR1A, IER3, IFNG, IGF1R, IKBKE, IL1A, ILK, IRF5, ITGA2, ITGB2, ITGB3, JPH3, KCNK2, KIT, LIF, LMNA,
MAOA, MC4R, MCM6, MDM2, MDM4, MECOM, MIR125B1, MIR125B2, MIR34A, MIR363, MLH3, MMP3, MTHFR, MUCL3, MUTYH, NCAM1, NFAT5, NFKB1, NPY, NR1H4, NRXN1, OBP2A, ONECUT1, PAK4, PDGFRA,
PDGFRB, PPFIA2, PPFIBP1, PRRT2, PTK2B, RHOA, ROCK1, RPA1, SELENOW, SERPING1, SKP2, SMAD7, SNCA, SPPL3, STC1, TAS2R10, TCF4, TERT, TGFB1, TLR1, TLR6, TNF, TNFAIP3, TNFRSF8, TP53,
TP53I3, U2AF1, U2AF2, UBA1, UGT2B15, VDAC1, WT1, ZEB1, ZEB2, ZRANB2

Gene set: numerous
